Organism: Homo sapiens
Source: Harmonizome dataset Pathway Commons Protein-Protein Interactions
Set type: interacting protein
Association: protein-protein associations from low-throughput or high-throughput protein-protein interaction data
Measurement: association by data aggregation

Genes (120):
AAK1, ABL1, ABL2, ACACA, ATAD3A, ATAD3C, ATM, ATR, AURKA, AURKB, BLK, BMP2K, BZW2, CAMK2A, CAMK2B, CAMK2D, CAMK2G, CAMKK2, CDK1, CDK12, CDK2, CDK3, CDK5, CDK7, CDK9,
CDKN1A, COXFA4, CSK, CSNK1A1, CSNK1A1L, CSNK1D, CSNK1E, CSNK1G1, CSNK1G2, CSNK1G3, DRG1, E2F1, EPHA2, EPHA5, EPHA7, EPHB1, EPHB2, EPHB3, EPHB4, FASN, FER, FES, FGR, FYN, GCN1,
HAUS2, HCK, IGF1R, IKBKE, INSR, JAK1, LYN, MAP2K1, MAP2K2, MAP3K11, MAP3K2, MAP4K2, MAPK1, MAPK14, MAPK15, MAPK3, MAPK9, MELK, MTOR, NEK11, NEK9, NLK, NPEPPS, PAK4, PHKA1,
PHKA2, PHKG1, PIK3C2A, PLK1, PRKAA1, PRKAA2, PRKACA, PRKACB, PRKACG, PRKCG, PRKDC, PTK2, PTK2B, PYGB, PYGL, PYGM, ROCK2, RPS6KA1, RPS6KA3, RPS6KA4, RPS6KA6, SCO2, SGK1, SLK, SRC,
STK16, STK4, STUB1, TAF1, TBK1, TEC, TNK1, TNPO1, TP53, TRIM28, TYK2, UBC, UBE3A, ULK3, VCP, VDAC2, WEE1, YES1, YME1L1, ZC3H15

Gene set: PHKG2
phosphorylase kinase, gamma 2 (testis). Phosphorylase kinase is a polymer of 16 subunits, four each of alpha, beta, gamma and delta. The alpha subunit includes the skeletal muscle and hepatic isoforms, encoded by two different genes. The beta subunit is the same in both the muscle and hepatic isoforms, and encoded by one gene. The gamma subunit also includes the skeletal muscle and hepatic isoforms, and the hepatic isoform is encoded by this gene. The delta subunit is a calmodulin and can be encoded by three different genes. The gamma subunits contain the active site of the enzyme, whereas the alpha and beta subunits have regulatory functions controlled by phosphorylation. The delta subunit mediates the dependence of the enzyme on calcium concentration. Mutations in this gene cause glycogen storage disease type 9C, also known as autosomal liver glycogenosis. Alternatively spliced transcript variants encoding different isoforms have been identified in this gene.[provided by RefSeq, Feb 2010] (NCBI Entrez Gene Database, 5261)
Link: http://www.ncbi.nlm.nih.gov/gene/5261
